Set: TG(22:4(7Z,10Z,13Z,16Z)/20:4(5Z,8Z,11Z,14Z)/22:6(4Z,7Z,10Z,13Z,16Z,19Z))
Species: Homo sapiens
Database: Harmonizome dataset HMDB Metabolites of Enzymes
Link: http://www.hmdb.ca/metabolites/HMDB54818
Set type: metabolite
Association: protein-metabolite associations by manual literature curation
Measurement: association by literature curation

Genes (34):
APOA1, APOA4, APOA5, APOB, APOC3, APOE, CD36, CEL, CES1, CETP, CPT1A, CPT1B, CPT2, DGAT1, DGAT2, LIPA, LIPC, LIPE, LIPF, LIPG, LPL, MGLL, MOGAT1, MOGAT2, MOGAT3,
MTTP, P4HB, PLB1, PNLIP, PNLIPRP1, PNLIPRP2, PNPLA3, PNPLA4, SLC27A1
